GO term: response to virus
Species: Arabidopsis thaliana
Database: Gene Ontology annotations
Description: Any process that results in a change in state or activity of a cell or an organism (in terms of movement, secretion, enzyme production, gene expression, etc.) as a result of a stimulus from a virus.
Identifier: GO:0009615
Synonyms: response to viruses
Parent terms: is a response to other organism
Child terms with annotated genes: detection of virus (1); defense response to virus (62); cellular response to virus (1)
Aspect: biological process
Evidence codes: IDA direct assay; IEA electronic annotation; IEP expression pattern; IMP mutant phenotype

Genes annotated directly (51):
- EIF4G (eukaryotic translation initiation factor 4G): acts upstream of or within, IMP PMID:9765416
- AT3G09440 (Heat shock protein 70 (Hsp 70) family protein): involved in, IEP PMID:15805473; IEA
- ECT5 (evolutionarily conserved C-terminal region 5): involved in, IEP PMID:37431920
- CDKC;1 (cyclin-dependent kinase C;1): acts upstream of or within, IEP PMID:17468259 | involved in, IEA
- NIG (NSP (nuclear shuttle protein)-interacting GTPase): acts upstream of or within, IMP PMID:18489709
- PAP85 (cupin family protein): involved in, IDA PMID:23576511; IMP PMID:23576511
- CHI (chitinase): involved in, IEP PMID:12535341
- HSC70-1 (heat shock cognate protein 70-1): acts upstream of or within, IEP PMID:15805473 | involved in, IEA
- AGO5 (Argonaute family protein): acts upstream of or within, IEP PMID:26023161
- AT5G21100 (Plant L-ascorbate oxidase): involved in, IEP PMID:27255930; IEA
- AT3G57380 (Glycosyltransferase family 61 protein): involved in, IEP PMID:40336839
- ACD6 (ankyrin repeat family protein): acts upstream of or within, IEP PMID:20042021
- AS1 (myb-like HTH transcriptional regulator family protein): acts upstream of or within, IMP PMID:18794352
- AT2G41640 (Glycosyltransferase family 61 protein): involved in, IEP PMID:40336839
- RDR1 (RNA-dependent RNA polymerase 1): acts upstream of or within, IMP PMID:12650452
- HSP70 (heat shock protein 70): acts upstream of or within, IEP PMID:15805473 | involved in, IEA
- GDU3 (glutamine dumper 3): acts upstream of or within, IMP PMID:20042021
- HWI1 (Receptor-like protein kinase-related family protein): involved in, IEP PMID:38735789
- AT5G45190 (Cyclin family protein): acts upstream of or within, IEP PMID:17468259 | involved in, IEA
- WAK1 (cell wall-associated kinase): acts upstream of or within, IEP PMID:20042021
- YLS2 (Calcium-dependent phosphotriesterase superfamily protein): involved in, IEP PMID:19121120
- GRIK2 (geminivirus rep interacting kinase 2): involved in, IEP PMID:17041027; IEA
- TIP (TCV-interacting protein): involved in, IEP PMID:24418554
- HB-12 (homeobox 12): acts upstream of or within, IEP PMID:21625602
- MTHSC70-2 (mitochondrial HSO70 2): acts upstream of or within, IEP PMID:15805473
- PR5 (pathogenesis-related protein 5): acts upstream of or within, IEP PMID:20042021
- RTM2 (HSP20-like chaperones superfamily protein): acts upstream of or within, IMP PMID:9892709
- AT3G51440 (Calcium-dependent phosphotriesterase superfamily protein): involved in, IEP PMID:19121120
- LSP1 (Eukaryotic initiation factor 4E protein): acts upstream of or within, IMP PMID:9680977 | involved in, IEA
- GRIK1 (geminivirus rep interacting kinase 1): involved in, IEP PMID:12172024; IEP PMID:17041027; IEA
- eIF4E3 (translation initiation factor): involved in, IEA
- CYCT1;4 (Cyclin family protein): acts upstream of or within, IEP PMID:17468259 | involved in, IEA
- PDLP7 (plasmodesmata-located protein 7): involved in, IEP PMID:38735789
- CDKC2 (cyclin dependent kinase group C2): acts upstream of or within, IEP PMID:17468259 | involved in, IEA
- LAZ5 (Disease resistance protein (TIR-NBS-LRR class) family): acts upstream of or within, IMP PMID:8870272
- COR27 (cold regulated protein 27): involved in, IEP PMID:15111722
- AT1G29550 (Eukaryotic initiation factor 4E protein): involved in, IEA
- TOR (target of rapamycin): involved in, IMP PMID:21343906; IDA PMID:27120694
- AT3G51450 (Calcium-dependent phosphotriesterase superfamily protein): involved in, IEP PMID:19121120
- AT5G21105 (Plant L-ascorbate oxidase): involved in, IEA
- RTM1 (Mannose-binding lectin superfamily protein): acts upstream of or within, IMP PMID:9628015
- EIF4E (eukaryotic translation initiation factor 4E): acts upstream of or within, IMP PMID:9680977 | involved in, IEA
- ECT2 (evolutionarily conserved C-terminal region 2): involved in, IEP PMID:37431920
- ECT3 (evolutionarily conserved C-terminal region 3): involved in, IEP PMID:37431920
- RKP (uncharacterized protein): acts upstream of or within, IEP PMID:19000158
- Hsp70-2 (Heat shock protein 70 (Hsp 70) family protein): involved in, IEP PMID:15805473; IEA
- PDLP1 (plasmodesmata-located protein 1): involved in, IEP PMID:38735789
- APO2 (APO RNA-binding protein (DUF794)): involved in, IEP PMID:40336839
- RTM3 (RESTRICTED TEV MOVEMENT 3): acts upstream of or within, IMP PMID:20584941
- PR4 (pathogenesis-related 4): acts upstream of or within, IEP PMID:8118053
- Hsp70b (heat shock protein 70B): involved in, IEP PMID:15805473; IEA

Shown not to apply (1):
- NHL22 (NDR1/HIN1-like 22): involved in, IEP PMID:14666423

Further genes annotated to more specific terms (59):
- ABCG15 (ABC-2 type transporter family protein)
- DCL1 (dicer-like 1)
- DCL4 (dicer-like 4)
- AT3G21080 (ABC transporter-like protein)
- AT3G61260 (Remorin family protein)
- JAX1 (jacalin lectin-like protein)
- AGO3 (ARGONAUTE 3)
- PLA2A (phospholipase A 2A)
- SGS3 (XS domain-containing protein / XS zinc finger domain-containing protein-like protein)
- PUM5 (pumilio 5)
- RH20 (DEA(D/H)-box RNA helicase family protein)
- PP2CA (protein phosphatase 2CA)
- NHL2 (NDR1/HIN1-like 2)
- SDE3 (P-loop containing nucleoside triphosphate hydrolases superfamily protein)
- MIPS2 (myo-inositol-1-phosphate synthase 2)
- DCL3 (dicer-like 3)
- EML2 (Emsy N Terminus (ENT)/ plant Tudor-like domains-containing protein)
- DRB4 (double-stranded-RNA-binding protein 4)
- MPB2C (movement protein binding protein 2C)
- FLA8 (FASCICLIN-like arabinogalactan protein 8)
- AGO7 (Argonaute family protein)
- HEN1 (double-stranded RNA binding protein-related / DsRBD protein-like protein)
- ARLA1B (ADP-ribosylation factor-like A1B)
- AT2G45820 (Remorin family protein)
- AGO4 (Argonaute family protein)
- ARLA1A (ADP-ribosylation factor-like A1A)
- AGO10 (Stabilizer of iron transporter SufD / Polynucleotidyl transferase)
- AGO1 (Stabilizer of iron transporter SufD / Polynucleotidyl transferase)
- emb1138 (DEAD box RNA helicase (RH3))
- NHL3 (NDR1/HIN1-like 3)
- NIK1 (NSP-interacting kinase 1)
- ARLA1C (ADP-ribosylation factor-like A1C)
- AT5G21030 (PAZ domain-containing protein / piwi domain-containing protein)
- AT5G42950 (GYF domain-containing protein)
- RDR6 (RNA-dependent RNA polymerase 6)
- DIP2 (E3 ubiquitin-protein ligase)
- ABCG12 (ABC-2 type transporter family protein)
- ARLA1D (ADP-ribosylation factor-like A1D)
- SSI2 (Plant stearoyl-acyl-carrier-protein desaturase family protein)
- CRH1 (Histidine kinase-, DNA gyrase B-, and HSP90-like ATPase family protein)
- YLS9 (Late embryogenesis abundant (LEA) hydroxyproline-rich glycoprotein family)
- AGO9 (Argonaute family protein)
- WRKY8 (WRKY DNA-binding protein 8)
- OZF1 (CCCH-type zinc finger family protein)
- CRT1 (compromized recognition of TCV 1)
- AT1G31540 (Disease resistance protein (TIR-NBS-LRR class) family)
- RPP8 (Disease resistance protein (CC-NBS-LRR class) family)
- IPK1 (inositol-pentakisphosphate 2-kinase 1)
- AT2G21120 (magnesium transporter, putative (DUF803))
- SYP23 (syntaxin of plants 23)
- AGO2 (Argonaute family protein)
- CBP20 (CAP-binding protein 20)
- CRL (crumpled leaf)
- SAC52 (Ribosomal protein L16p/L10e family protein)
- AGO6 (Argonaute family protein)
- ABH1 (ARM repeat superfamily protein)
- NHL1 (NDR1/HIN1-like 1)
- DCL2 (dicer-like 2)
- CRY2 (cryptochrome 2)
